Relations of Homo sapiens NSUN5P1 in MSigDB transcription factor motif sets, through Pathway Commons

NSUN5P1 has its expression controlled by PITX2; ZEB1.